Alveolar soft part sarcoma
Homo sapiens, Enrichr library Rare Diseases AutoRIF ARCHS4 Predictions

Set type: genes associated with a disease
Resource: https://amp.pharm.mssm.edu/geneshot/

Genes (200):
ARFGAP1 ZDHHC5 SDF4 TFE3 VAC14 FLII GNB2 OGFR SELENON NPLOC4 PLEKHM2 PRKCSH MMP14 UPF1 CALR MYO1C PTPA INF2 SRRT LMNB1 TAF15 KLF16 REXO1 KIFC1 ARHGEF11
GALNT2 SURF4 LMNA SLC12A4 LMNB2 LASP1 FHOD1 FLNA P4HB ACTN4 UBTF LAMP1 TMEM259 DCAF15 BAX INTS1 DHX37 HNRNPUL1 MGAT1 SENP3 PLXNB2 LONP1 VARS1 ERF VCP
ABL1 MYBBP1A ARHGEF2 SERPINH1 EIF4H XAB2 RCC2 PHRF1 DLST TNS3 USP5 PPP6R1 SBNO2 GAA AKT1S1 CLCN7 TPD52L2 ISY1-RAB43 ZNF865 SYMPK WDR81 MAFG FBXL19 AMDHD2 PRPF19
CAPNS1 TSPAN4 PTBP1 SHC1 KDM5C TPM4 RPTOR PES1 PSMD3 SUPT6H DVL3 DOT1L GRINA CHPF2 GTF3C1 GCN1 MAPKAPK2 SART1 SLC4A2 NELFB IRAK1 SZRD1 POM121 HDLBP APH1A
EIF4G1 CYFIP1 USP19 RAB5C ACIN1 GRN SCAF1 NDST1 AKT1 NFE2L1 PNPLA6 FSCN1 ABCC1 DNM2 INPPL1 PI4K2A PKM NOP9 GANAB NIBAN2 TNIP1 NAGLU NOMO1 CENPB AP1B1
HCFC1 KHSRP SEC61A1 GATAD2A ILF3 CCDC71 PLXND1 ATXN2L SEPTIN9 RAPGEF1 ATXN7L3 PRRC2A NCOR2 SND1 SMPD4 CAPZB TRIM28 SPHK1 TMEM63B SLC39A7 HIRA CARM1 CLPTM1 ITGB5 TTYH3
TRAF7 CLUH RAB35 AP3D1 ANAPC2 CDC37 BAG6 LRRC59 INCENP HNRNPL YKT6 HDGF WDR1 TAOK2 CNOT3 MYH9 CD81 RAD23B BLTP2 NECTIN2 STRN4 CDC42BPB SMG5 ANKRD52 CHERP
CMTR1 MOGS MYO9B CHMP4B ZC3H7B EIF3B U2AF2 PTPN23 CTSZ NACC1 CCAR2 MAN2B1 HMGXB3 PLCB3 PPIF PIEZO1 NUCB1 ABCD1 TRIP10 PABPC4 DAPK3 UBE2Z CRTAP MAPKAP1 PRPF8
